glycogen storage disease IXD
Homo sapiens, Rat Genome Database disease ontology annotations

A glycogen storage disease IX that is characterized by X-linked inheritance of variable exercise-induced muscle weakness or stiffness that has material basis in mutation in the PHKA1 gene on chromosome Xq13.

Identifier: DOID:0111040
Synonyms: glycogenosis due to muscle phosphorylase kinase deficiency; glycogenosis type 9D; glycogenosis type 9E; glycogenosis type IXd; glycogenosis type IXe; glycogen storage disease due to muscle phosphorylase kinase deficiency
Parent terms: is a glycogen storage disease IX; is a X-linked recessive disease
Evidence codes: EXP inferred from experiment; IAGP association of genotype and phenotype; ISS sequence or structural similarity

Genes annotated directly (2):
- PHKA2 (phosphorylase kinase regulatory subunit alpha 2): IAGP from ClinVar PMID:10330341
- PHKA1 (phosphorylase kinase regulatory subunit alpha 1): EXP from CTD; IAGP from ClinVar; IAGP from OMIM; 6 more
